Organism: Homo sapiens
Source: Harmonizome dataset HMDB Metabolites of Enzymes
Set type: metabolite
Association: protein-metabolite associations by manual literature curation
Measurement: association by literature curation

Genes (34):
- APOA1 (apolipoprotein A1)
- APOA4 (apolipoprotein A4)
- APOA5 (apolipoprotein A5)
- APOB (apolipoprotein B)
- APOC3 (apolipoprotein C3)
- APOE (apolipoprotein E)
- CD36 (CD36 molecule (CD36 blood group))
- CEL (carboxyl ester lipase)
- CES1 (carboxylesterase 1)
- CETP (cholesteryl ester transfer protein)
- CPT1A (carnitine palmitoyltransferase 1A)
- CPT1B (carnitine palmitoyltransferase 1B)
- CPT2 (carnitine palmitoyltransferase 2)
- DGAT1 (diacylglycerol O-acyltransferase 1)
- DGAT2 (diacylglycerol O-acyltransferase 2)
- LIPA (lipase A, lysosomal acid type)
- LIPC (lipase C, hepatic type)
- LIPE (lipase E, hormone sensitive type)
- LIPF (lipase F, gastric type)
- LIPG (lipase G, endothelial type)
- LPL (lipoprotein lipase)
- MGLL (monoglyceride lipase)
- MOGAT1 (monoacylglycerol O-acyltransferase 1)
- MOGAT2 (monoacylglycerol O-acyltransferase 2)
- MOGAT3 (monoacylglycerol O-acyltransferase 3)
- MTTP (microsomal triglyceride transfer protein)
- P4HB (prolyl 4-hydroxylase subunit beta)
- PLB1 (phospholipase B1)
- PNLIP (pancreatic lipase)
- PNLIPRP1 (pancreatic lipase related protein 1)
- PNLIPRP2 (pancreatic lipase related protein 2 (gene/pseudogene))
- PNPLA3 (patatin like domain 3, 1-acylglycerol-3-phosphate O-acyltransferase)
- PNPLA4 (patatin like domain 4, phospholipase and triacylglycerol lipase)
- SLC27A1 (solute carrier family 27 member 1)

Gene set: TG(22:4(7Z,10Z,13Z,16Z)/o-18:0/22:5(4Z,7Z,10Z,13Z,16Z))
Link: http://www.hmdb.ca/metabolites/HMDB54902
